hsa-miR-873
Homo sapiens, Harmonizome dataset TargetScan Predicted Nonconserved microRNA Targets

microRNA 873. microRNAs (miRNAs) are short (20-24 nt) non-coding RNAs that are involved in post-transcriptional regulation of gene expression in multicellular organisms by affecting both the stability and translation of mRNAs. miRNAs are transcribed by RNA polymerase II as part of capped and polyadenylated primary transcripts (pri-miRNAs) that can be either protein-coding or non-coding. The primary transcript is cleaved by the Drosha ribonuclease III enzyme to produce an approximately 70-nt stem-loop precursor miRNA (pre-miRNA), which is further cleaved by the cytoplasmic Dicer ribonuclease to generate the mature miRNA and antisense miRNA star (miRNA*) products. The mature miRNA is incorporated into a RNA-induced silencing complex (RISC), which recognizes target mRNAs through imperfect base pairing with the miRNA and most commonly results in translational inhibition or destabilization of the target mRNA. The RefSeq represents the predicted microRNA stem-loop. [provided by RefSeq, Sep 2009] (NCBI Entrez Gene Database, 100126316)

Link: http://www.targetscan.org/cgi-bin/targetscan/vert_70/targetscan.cgi?mirg=hsa-miR-873
Set type: microRNA
Association: target gene-microRNA associations predicted using nonconserved miRNA seed sequences
Measurement: association by computational motif search

Genes (610):
RECQL, PSG5, CCN5, BPGM, ARHGEF7, MBP, SLFN12, LOC391003, AKR1D1, PSG3, GTF2H1, CFAP161, STRA6, CRYBA2, MAP4K3, NDUFA5, PSG11, RRAS2, ASAH1, DSG2, CDK3, SUPT3H, SBDS, EPB41L4B, GCH1,
ZSCAN32, PRAMEF19, DNAJC18, CEACAM8, DIP2A, TUBGCP3, PRDM4, PCMTD2, PDE12, GDPD1, JMY, CERK, TMEM187, RNASEH2B, CKAP2L, RBAK, CCSAP, ZNF569, TTYH2, SERHL2, ABCE1, GRIN3A, CHKB, DNAJB14, FBXO40,
SEH1L, EXOSC1, FUT1, ENDOV, JCAD, CDCA5, YAF2, NASP, HSF5, KBTBD3, CX3CR1, ATP6V1G1, XKR9, SHC4, ESRRG, MCM9, C17orf58, MROH9, ANKRD27, NIPSNAP3B, CDH5, FGD3, CHEK1, AHNAK, CLEC17A,
IDS, EML6, LBH, CDR2, ZSCAN22, SLC17A5, STK3, HOXA9, SHROOM3, POT1, RAB32, NUDT12, HNRNPM, CSGALNACT2, BIN1, PACSIN3, EFHC1, TMPRSS3, MASP1, RHOT2, RAD51AP1, CERS6, GDF15, ARHGAP8, EIF3CL,
SWI5, DERL3, CDC27, GATC, ZNF263, CAAP1, PLA2G15, PLXNB1, EIF3C, PLA2G4D, EPPIN-WFDC6, CD93, PDE6D, MRM3, MCM6, TBCD, F13A1, PRR5-ARHGAP8, HCLS1, CRISPLD2, EPG5, RAB27B, ANP32A, PCID2, UBXN10,
PLA2G5, SRSF11, KLHL12, TAP2, ATG14, HSPB3, ATP7B, WNT10B, UTP15, MED31, DMRT1, GPR132, ARHGAP30, RAB21, DFFA, MAGEA11, RHBDD1, CDC42BPB, KCNJ14, RAPGEF6, KRTAP10-1, ANPEP, RNASE7, ZFYVE16, SHC1,
LETM1, KLF17, PCSK5, MSR1, MAP1LC3A, REM2, PRXL2B, NAGPA, TSPAN16, SLC25A3, SPRYD3, SPOCK1, ADAM33, SLC11A1, CTSZ, EIF4E1B, KLHDC7A, NID2, BCAN, BPI, CXCL2, ST6GAL2, ARGFX, SMC2, SAP30BP,
BNIP1, VSIG10L, MLXIPL, ZNF155, PTPN12, CTSA, XK, TRPM2, MAP7D3, ITGA10, SLC22A3, QRSL1, CBFB, UPB1, ITPRIPL2, MAGEB6, MRPL49, PANK2, ABCA8, CHMP2B, VWA5A, MRPS14, MLLT10, COLGALT1, EDN1,
GLCCI1, ASAP2, SNED1, MAT1A, ZFX, CEP97, LPL, PECAM1, CPNE3, MMAB, EPHA5, SLC6A1, ST6GALNAC3, WDR7, CADM1, ST13, UPK1A, SCN2B, PRRC2B, PSMD10, POMGNT1, HNRNPK, MUM1, EXOC4, ACBD5,
CCT5, GREM2, NEUROD1, SMG6, SLC39A8, OSBPL11, CAMK2N1, CNTN3, LARP4, FUNDC2, NOL3, SOD2, PRKRIP1, SIAH3, PTPN21, DENND1A, GNMT, RPS6KA2, BTN2A2, TRIM32, CCDC141, UCP3, SEC61A2, NUDT3, HSPA5,
SKA1, GARIN1B, DAZAP2, GLYAT, OGA, NMB, RPS10-NUDT3, PRKCB, UHRF2, BACE1, KAAG1, ESR1, FCGR3B, TMTC4, RPAIN, BTBD7, ETFRF1, NRSN1, BSDC1, TOR1A, DDIT4L, TRO, CCDC60, LYPD1, GNG10,
ZFAT, DNAJC25-GNG10, GID4, KLC1, ARHGEF11, MACIR, KMT2C, LRRTM4, RBM47, MATN3, UCK1, PSCA, IRF2BP2, LCMT1, SGPL1, PLEKHH1, EIPR1, FBXO17, MATCAP2, BBS2, LIN7B, ROR2, ARL13A, OR2C3, KANK1,
CFAP61, DUSP4, SPIN4, WDR20, MTMR10, ARL2BP, ENAH, SLC29A3, CEACAM7, FAT3, COL26A1, RFTN1, TAC3, TUSC3, CHM, POC1B-GALNT4, RMDN1, ZIC2, KRABD3, NUP35, NEDD9, LPAR1, DHX9, NLGN4Y, TNFSF8,
RSPO2, CLOCK, CD74, RABGAP1, KLHL9, TAT, SPTBN1, MYADM, TMEM129, MED20, E2F7, BEAN1, GALNT4, ZNF317, TANC1, SSH2, KCTD4, PLPP4, FOXL1, CFHR5, RARRES1, ABCC6, SLC5A6, SMCO2, EXD1,
PIGM, ITIH6, MAGEL2, SCYL3, MAGEB4, WDR33, JAML, ABI2, MAPDA, CBLN2, RPE, SEMA4D, IQCK, JOSD1, DRC7, FGF23, HOXA7, SOCS7, DDX11, JADE2, MAGEA8, HTR3E, COBL, MRC2, AFDN,
PDZD7, COL19A1, NHSL3, PLEK2, CD86, POLR1H, SAMD8, KCTD2, SMIM43, SNRNP200, INSIG1, SHISA3, RUVBL1, ZNF397, STK10, PTGS1, CLCN5, ABCA1, ATP2A3, BTN2A1, HNRNPC, ANKS6, BORCS5, TRAPPC4, IL33R,
FAM135A, ERP27, ERMAP, ZNF536, MED1, PSMC3IP, SCCPDH, OBI1, HSDL2, HAL, ZNF260, ATRNL1, CTDSPL, PRR15L, BLTP3A, MAD2L1BP, MAPKAPK2, DISC1, SYTL4, ABTB3, SETDB1, INSIG2, MFNG, MED29, BAZ2A,
SLAMF6, SGCZ, DKC1, NKAPD1, RPS6KA5, KLRD1, USP1, SAV1, NR1D1, NUP133, CEP170B, TCAF2, DTNA, SH3RF1, ZNF41, HRH3, DRG2, DIPK2B, ANP32B, GALNT1, ZFP37, RGL1, SYT2, SLC8A3, SLCO1B3,
MTCL2, DCUN1D2, KLK11, PTPRR, LHFPL5, HMGCS2, TRAPPC8, SULF2, CAST, NAAA, SRPK1, CD300E, ERICH1, GTF2E2, CCL4L2, CHST10, RD3, CCL4L1, RSL1D1, STK38, EPPIN, SSH1, ZNF561, PRELID3A, CNRIP1,
SET, SETD6, ZFYVE28, KCTD18, MYRIP, ADH6, MUL1, IRF3, TIMP3, CD8A, TNFRSF17, TATDN2, INO80D, SEMA7A, PBRM1, S1PR1, CHMP1A, FAM221A, NEU3, PATE3, RNF24, CASP14, ABCG5, TRAFD1, ELOVL4,
BHLHE41, WNT16, NR3C2, LINC02875, R3HDM4, ZNF608, ST8SIA5, BMP7, TRMT44, DYRK1A, CELF5, NPY4R, C3orf52, ZDHHC20, TEX264, CDK20, SPTLC1, LSM12, SPON1, HMCES, PEX2, CA10, ADAM22, KLF11, ZKSCAN8,
NOG, HMOX1, PDE4A, TMEM115, LOC100507462, KIAA1217, BEND4, STAT5B, RIC8A, IER5L, ASIC4, APPL2, DENND2A, NRIP1, MYPOP, GABRA1, ATE1, MRM2, EFR3A, CTDSP2, PRCP, RIGI, NTRK1, SPDYE5, TCEAL6,
MZT1, RAB17, SARS1, FLJ45513, DENND5B, SLCO1B1, CCL4, HS6ST3, PNMA2, C6orf120, SPDYE6, SPDYE1, MTMR6, CGGBP1, JPH2, ADGRF3, RCC1, ACSL5, ZNF250, C1QTNF6, SYNJ2, MKNK1, ARHGEF6, IDE, OR11A1,
ZDBF2, PKHD1L1, HSPH1, PIN4, KCNA2, SFXN4, BICRA, NAP1L1, CACNB2, PRRT1, SLC38A2, NCOA2, PRODH, YKT6, ULK4, CTNNA2, SLC25A28, HNRNPDL, MEAF6, MXRA7, ACRV1, MST1R, INPP5E, POLR1F, DLG1,
BRD9, F11R, MB21D2, NEK10, EPN2, CORO1B, TRIM33, EXOSC10, SLC6A2, ALDH9A1
